Disease: bronchiolo-alveolar adenocarcinoma
Species: Homo sapiens
Database: Rat Genome Database disease ontology annotations
Description: A lung adenocarcinoma characterized by a predominantly lepidic pattern and 5 mm or less invasion in greatest dimension.
Identifier: DOID:4926
Synonyms: alveolar adenocarcinoma; alveolar adenocarcinomas; alveolar carcinoma; alveolar carcinomas; Alveolar Cell Carcinoma; bronchioalveolar carcinoma
Parent terms: is a lung adenocarcinoma
Evidence codes: EXP inferred from experiment; IAGP association of genotype and phenotype; IDA direct assay; IEP expression pattern; IMP mutant phenotype; ISO sequence orthology

Genes annotated directly (14):
- ALX4 (ALX homeobox 4): ameliorates, IMP PMID:24037716
- CCND1 (cyclin D1): IEP PMID:14674039
- DNMT1 (DNA methyltransferase 1): disease progression, IEP PMID:19484794
- EGFR (epidermal growth factor receptor): IAGP PMID:15737014; IEP PMID:21419590; ISO PMID:26059825
- EGR1 (early growth response 1): IEP PMID:11948124
- GSTP1 (glutathione S-transferase pi 1): IDA PMID:19484794
- KRAS (KRas proto-oncogene, GTPase): ISO PMID:26059825
- MIR130A (microRNA 130a): EXP from CTD PMID:25926378
- MIR144 (microRNA 144): EXP from CTD PMID:25926378
- MIR19A (microRNA 19a): EXP from CTD PMID:25926378
- MIR345 (microRNA 345): EXP from CTD PMID:25926378
- MIR362 (microRNA 362): EXP from CTD PMID:25926378
- MIR497 (microRNA 497): EXP from CTD PMID:25926378
- TP53 (tumor protein p53): ISO PMID:26059825
